Gene set: autoimmune thyroiditis
Species: Homo sapiens
Database: Harmonizome dataset DISEASES Text-mining Gene-Disease Association Evidence Scores
Description: An autoimmune disease of endocrine system that involves inflammation located_in thyroid gland caused by the immune system reacting against its own tissues. (Human Disease Ontology, DOID_7188)
Set type: disease
Association: gene-disease associations from automated text-mining of biomedical literature
Measurement: association by text-mining

Genes (191):
TG, TPO, PRSS3, SLC5A8, TSHR, CTLA4, TRH, CD4, HLA-DRB1, PTPN22, FASLG, CASQ1, GAD2, HLA-C, PICALM, CALCA, CXCL10, SLC5A5, CD79A, PTPN12, RET, PTPRD, CD40, CASQ2, H2AC20,
H2AC19, H2AC18, IL2, FOXP3, ICAM1, CBLIF, INS, LGALS3, PTPN11, HLA-A, FLNB, HLA-DQA1, SLC26A4, IFNA1, SELENOS, POMC, PTPN3, AIRE, CXCL9, CXCL11, IL2RA, OR6F1, LNP1, ZFAT, IL1B,
CD5, IL1A, SERPINA7, SDF4, CXCR3, PRL, TNF, MALT1, TNFSF10, PTCH1, HECA, RTRAF, HLA-DRB4, VDR, HSPG2, DUOXA2, KRT19, IL18, LTA, SLC30A10, THRB, SLC36A2, B3GAT1, TRAC, IL4,
ENO1, IL6, HLA-DPB1, FCGR2C, CD19, FCRL3, BIRC3, GHRL, TGFB1, LILRP1, MXD3, PTH, DUOXA1, WDR11, REXO1L1P, CYP27B1, IL10, CD3G, SERPINA6, FKBP1B, HLA-DQA2, DYNLT1, TBX1, LAD1, MPO,
CCL2, H2BC6, H2BC10, H2BC8, CD40LG, OAT, NCAM1, EARS2, HSPA1L, SMUG1, NUDT10, GAST, NDUFA5, ALB, EFL1, DCT, SERINC5, NAT9, HLA-DQB1, MUC15, LAIR2, SLC30A8, GC, ITGAM, CLEC16A,
HLX, TXNDC9, VNN2, ACSBG1, HLA-DRB5, SMOC2, UACA, PTPN13, DUOX1, BCAS3, TNFRSF4, GPX3, NELFCD, CRP, GPX4, HLA-DQB3, PTPRC, CHST2, GLMN, IL12B, DUOX2, PNP, ICAM3, NKX2-1, HBA2,
TNFRSF18, LHCGR, PSIP1, KALRN, CXCR5, TNFRSF6B, TADA3, HLA-B, LPO, IFNB1, ALPG, ALPP, ALPL, CRH, CD276, NCOA4, IFIH1, LRP2, TARP, SRL, NUCB2, GPX1, LYPD1, BCL2, FCN1,
STT3A, TXNRD2, ITGAL, ICAM2, CD68, PAAF1, GPX7, FLNA, SRSF5, CD59, STN1, CD58, TSHB, GPX5, CXCL13, PRSS50
